microRNA set: positive regulation of type I interferon production (GO:0032481)
Species: Homo sapiens
Database: miEAA, GO Annotations indirect mature

microRNAs (747):
hsa-miR-146a-3p, hsa-miR-153-5p, hsa-miR-3122, hsa-miR-502-5p, hsa-miR-5579-5p, hsa-miR-4999-3p, hsa-miR-548c-5p, hsa-miR-6885-3p, hsa-miR-337-3p, hsa-miR-4500, hsa-miR-5680, hsa-miR-6821-3p, hsa-miR-4418, hsa-miR-4524b-5p, hsa-miR-4319, hsa-miR-6727-3p, hsa-miR-548i, hsa-miR-193a-3p, hsa-miR-644a, hsa-miR-4533, hsa-miR-548a-3p, hsa-miR-3925-5p, hsa-miR-3189-3p, hsa-miR-7703, hsa-miR-320a-3p,
hsa-miR-6507-5p, hsa-miR-6768-5p, hsa-miR-193b-3p, hsa-miR-4465, hsa-miR-522-3p, hsa-miR-3663-3p, hsa-miR-593-3p, hsa-miR-4709-5p, hsa-miR-224-3p, hsa-miR-5691, hsa-miR-6892-5p, hsa-miR-4423-5p, hsa-miR-6749-3p, hsa-miR-378a-5p, hsa-miR-6127, hsa-miR-6799-5p, hsa-let-7c-3p, hsa-miR-613, hsa-miR-6890-5p, hsa-miR-3714, hsa-miR-526b-3p, hsa-miR-6499-3p, hsa-miR-3611, hsa-miR-3646, hsa-miR-8067,
hsa-miR-1285-5p, hsa-miR-6077, hsa-miR-6858-5p, hsa-miR-1277-3p, hsa-miR-383-3p, hsa-miR-6797-5p, hsa-miR-4756-3p, hsa-miR-4662a-3p, hsa-miR-3135b, hsa-miR-4786-5p, hsa-miR-328-5p, hsa-miR-367-3p, hsa-miR-582-5p, hsa-miR-8082, hsa-miR-7155-5p, hsa-miR-1252-3p, hsa-miR-3140-3p, hsa-miR-129-5p, hsa-miR-503-5p, hsa-miR-4284, hsa-miR-7106-5p, hsa-miR-106a-5p, hsa-miR-6742-3p, hsa-miR-1-3p, hsa-miR-1182,
hsa-miR-4421, hsa-miR-5003-5p, hsa-miR-6776-3p, hsa-miR-7844-5p, hsa-miR-335-5p, hsa-miR-6732-3p, hsa-miR-4793-3p, hsa-miR-198, hsa-miR-3606-5p, hsa-miR-1-5p, hsa-miR-27b-5p, hsa-miR-199a-5p, hsa-miR-1185-2-3p, hsa-miR-34c-3p, hsa-miR-6747-3p, hsa-miR-573, hsa-miR-663a, hsa-miR-518a-5p, hsa-miR-15b-3p, hsa-miR-4437, hsa-miR-30d-5p, hsa-miR-6512-5p, hsa-miR-4458, hsa-miR-130b-5p, hsa-miR-655-3p,
hsa-miR-3668, hsa-miR-6891-5p, hsa-miR-1249-5p, hsa-miR-421, hsa-miR-4670-3p, hsa-miR-4795-5p, hsa-miR-6731-5p, hsa-miR-6880-5p, hsa-miR-301b-5p, hsa-miR-3202, hsa-miR-4739, hsa-miR-548aw, hsa-miR-4423-3p, hsa-miR-33b-5p, hsa-miR-500a-3p, hsa-miR-376a-2-5p, hsa-miR-378g, hsa-miR-519c-3p, hsa-miR-6825-5p, hsa-miR-1234-3p, hsa-miR-3141, hsa-miR-548e-5p, hsa-miR-6792-3p, hsa-miR-433-5p, hsa-miR-202-5p,
hsa-miR-548h-5p, hsa-miR-6777-3p, hsa-miR-7-5p, hsa-miR-3616-5p, hsa-miR-6787-5p, hsa-miR-4717-3p, hsa-miR-6830-5p, hsa-miR-6739-3p, hsa-miR-342-5p, hsa-miR-6800-5p, hsa-miR-146b-3p, hsa-miR-6834-5p, hsa-miR-34b-5p, hsa-miR-4455, hsa-miR-4314, hsa-miR-513b-5p, hsa-miR-3675-5p, hsa-miR-6739-5p, hsa-miR-3191-3p, hsa-miR-548p, hsa-miR-4517, hsa-miR-30a-5p, hsa-miR-6805-3p, hsa-miR-3124-3p, hsa-miR-887-5p,
hsa-miR-3680-3p, hsa-miR-1257, hsa-miR-4644, hsa-miR-6502-3p, hsa-miR-29c-3p, hsa-miR-103a-3p, hsa-miR-106b-3p, hsa-miR-5582-3p, hsa-miR-431-5p, hsa-miR-548ab, hsa-miR-23b-3p, hsa-miR-595, hsa-miR-3175, hsa-miR-19b-3p, hsa-miR-3155a, hsa-miR-4683, hsa-miR-33a-5p, hsa-miR-3620-3p, hsa-miR-4643, hsa-miR-1976, hsa-miR-4659a-3p, hsa-miR-20b-3p, hsa-miR-603, hsa-miR-5193, hsa-miR-6758-5p,
hsa-miR-3145-5p, hsa-miR-6504-3p, hsa-miR-662, hsa-miR-548f-5p, hsa-miR-99a-5p, hsa-miR-4641, hsa-miR-4427, hsa-miR-941, hsa-miR-6885-5p, hsa-miR-7704, hsa-miR-6883-5p, hsa-miR-206, hsa-miR-520f-5p, hsa-miR-301b-3p, hsa-miR-4282, hsa-miR-4724-5p, hsa-miR-183-5p, hsa-miR-125b-5p, hsa-miR-6508-5p, hsa-miR-199b-5p, hsa-let-7f-2-3p, hsa-miR-375-3p, hsa-miR-4512, hsa-miR-1303, hsa-miR-505-5p,
hsa-let-7a-5p, hsa-miR-4762-5p, hsa-miR-507, hsa-miR-24-3p, hsa-miR-6733-5p, hsa-miR-125a-3p, hsa-miR-6818-3p, hsa-miR-6134, hsa-miR-5699-3p, hsa-miR-3163, hsa-miR-548bb-5p, hsa-miR-6513-5p, hsa-miR-668-3p, hsa-miR-4435, hsa-miR-7156-5p, hsa-miR-5696, hsa-miR-6512-3p, hsa-miR-1185-5p, hsa-miR-548m, hsa-miR-766-3p, hsa-miR-5582-5p, hsa-miR-10a-5p, hsa-miR-345-3p, hsa-miR-3934-5p, hsa-miR-4742-3p,
hsa-miR-455-5p, hsa-miR-1307-3p, hsa-miR-3191-5p, hsa-miR-4701-3p, hsa-miR-6785-5p, hsa-miR-651-3p, hsa-miR-583, hsa-miR-4722-5p, hsa-miR-411-5p, hsa-miR-484, hsa-miR-651-5p, hsa-miR-16-5p, hsa-miR-122-5p, hsa-miR-6821-5p, hsa-miR-7107-5p, hsa-miR-377-5p, hsa-miR-215-5p, hsa-miR-640, hsa-miR-19a-3p, hsa-miR-3180-3p, hsa-miR-519d-3p, hsa-miR-6801-5p, hsa-miR-181a-2-3p, hsa-miR-218-5p, hsa-miR-4264,
hsa-miR-6816-5p, hsa-miR-3920, hsa-miR-330-5p, hsa-miR-5585-5p, hsa-miR-24-2-5p, hsa-miR-384, hsa-miR-4694-5p, hsa-miR-548f-3p, hsa-miR-4266, hsa-miR-4695-5p, hsa-miR-150-5p, hsa-miR-320b, hsa-miR-4789-5p, hsa-miR-149-5p, hsa-miR-3180, hsa-miR-4440, hsa-miR-30c-5p, hsa-miR-4722-3p, hsa-miR-4524a-5p, hsa-miR-646, hsa-miR-6724-5p, hsa-miR-4703-3p, hsa-miR-1324, hsa-miR-548c-3p, hsa-miR-6736-5p,
hsa-miR-451b, hsa-miR-661, hsa-miR-92b-3p, hsa-miR-186-3p, hsa-miR-3689a-3p, hsa-miR-1304-3p, hsa-miR-150-3p, hsa-miR-4781-3p, hsa-miR-196b-5p, hsa-miR-570-5p, hsa-miR-708-5p, hsa-miR-4789-3p, hsa-miR-5197-5p, hsa-miR-96-5p, hsa-miR-634, hsa-miR-548ak, hsa-miR-3605-5p, hsa-miR-101-3p, hsa-miR-4262, hsa-miR-3164, hsa-miR-26a-5p, hsa-miR-940, hsa-miR-548ay-5p, hsa-miR-4782-3p, hsa-miR-4653-5p,
hsa-miR-548az-5p, hsa-miR-4430, hsa-miR-302f, hsa-miR-6511a-5p, hsa-miR-548a-5p, hsa-miR-7156-3p, hsa-miR-4707-3p, hsa-miR-370-3p, hsa-miR-4662a-5p, hsa-miR-3689b-3p, hsa-miR-106a-3p, hsa-miR-6856-5p, hsa-miR-15a-5p, hsa-miR-221-3p, hsa-miR-504-3p, hsa-miR-26b-5p, hsa-miR-124-3p, hsa-miR-548t-5p, hsa-miR-1225-5p, hsa-miR-181d-5p, hsa-miR-143-5p, hsa-miR-423-5p, hsa-miR-4659b-3p, hsa-miR-449c-5p, hsa-miR-410-3p,
hsa-miR-5690, hsa-miR-98-5p, hsa-miR-6510-5p, hsa-miR-3613-3p, hsa-miR-584-5p, hsa-miR-877-3p, hsa-miR-3187-3p, hsa-miR-557, hsa-miR-527, hsa-miR-4802-3p, hsa-miR-519b-3p, hsa-miR-1343-3p, hsa-miR-8085, hsa-miR-1185-1-3p, hsa-miR-450b-5p, hsa-miR-629-3p, hsa-miR-6746-5p, hsa-miR-149-3p, hsa-miR-6129, hsa-miR-302b-5p, hsa-miR-6730-5p, hsa-miR-3689d, hsa-miR-30c-1-3p, hsa-miR-548ar-5p, hsa-miR-181b-5p,
hsa-miR-3617-5p, hsa-miR-6073, hsa-miR-15b-5p, hsa-miR-6783-3p, hsa-miR-3908, hsa-miR-181d-3p, hsa-miR-4273, hsa-miR-1258, hsa-miR-764, hsa-miR-548e-3p, hsa-miR-4796-3p, hsa-miR-551b-5p, hsa-miR-508-5p, hsa-miR-3921, hsa-miR-3671, hsa-miR-383-5p, hsa-miR-4494, hsa-miR-665, hsa-miR-1321, hsa-miR-4770, hsa-miR-596, hsa-miR-6858-3p, hsa-miR-7159-5p, hsa-miR-509-3p, hsa-miR-6778-5p,
hsa-miR-103a-2-5p, hsa-miR-1193, hsa-miR-4639-3p, hsa-miR-4704-3p, hsa-miR-6733-3p, hsa-miR-4304, hsa-miR-4638-5p, hsa-miR-4797-3p, hsa-miR-455-3p, hsa-miR-3679-3p, hsa-miR-575, hsa-miR-4272, hsa-miR-6851-5p, hsa-miR-548aq-5p, hsa-miR-3919, hsa-miR-4768-5p, hsa-miR-142-3p, hsa-miR-744-5p, hsa-miR-548ah-5p, hsa-miR-361-3p, hsa-miR-3679-5p, hsa-miR-6780b-5p, hsa-miR-1260b, hsa-miR-181a-5p, hsa-miR-6865-3p,
hsa-miR-559, hsa-miR-548b-5p, hsa-miR-4310, hsa-miR-181c-5p, hsa-miR-146b-5p, hsa-miR-93-5p, hsa-miR-5681a, hsa-miR-624-3p, hsa-miR-6807-5p, hsa-miR-1178-5p, hsa-miR-3915, hsa-miR-4732-3p, hsa-miR-483-5p, hsa-miR-548k, hsa-miR-6820-3p, hsa-miR-4689, hsa-miR-505-3p, hsa-miR-6843-3p, hsa-miR-519a-3p, hsa-miR-1251-3p, hsa-miR-3680-5p, hsa-miR-1305, hsa-miR-92a-3p, hsa-miR-600, hsa-miR-4728-5p,
hsa-miR-296-3p, hsa-miR-6893-5p, hsa-miR-4755-3p, hsa-miR-143-3p, hsa-miR-1468-3p, hsa-miR-8087, hsa-miR-376c-3p, hsa-miR-6088, hsa-miR-548ar-3p, hsa-miR-939-3p, hsa-miR-1229-3p, hsa-miR-5093, hsa-miR-302d-5p, hsa-miR-3194-3p, hsa-miR-2392, hsa-miR-4725-3p, hsa-miR-4710, hsa-miR-4684-5p, hsa-miR-3173-3p, hsa-miR-6808-5p, hsa-miR-6788-5p, hsa-miR-1262, hsa-miR-30b-3p, hsa-miR-1277-5p, hsa-miR-216b-3p,
hsa-let-7d-5p, hsa-miR-1252-5p, hsa-miR-4286, hsa-miR-6513-3p, hsa-miR-6849-5p, hsa-miR-543, hsa-miR-6760-5p, hsa-miR-196a-5p, hsa-miR-3974, hsa-miR-301a-5p, hsa-miR-6133, hsa-miR-548aj-5p, hsa-miR-2682-5p, hsa-miR-1322, hsa-miR-30b-5p, hsa-miR-21-5p, hsa-miR-1180-3p, hsa-miR-203a-3p, hsa-miR-7153-5p, hsa-miR-423-3p, hsa-miR-4674, hsa-miR-362-3p, hsa-miR-4534, hsa-let-7c-5p, hsa-miR-3159,
hsa-miR-4672, hsa-miR-200b-3p, hsa-miR-6780a-5p, hsa-miR-302a-5p, hsa-miR-20b-5p, hsa-miR-6893-3p, hsa-miR-622, hsa-miR-6083, hsa-miR-1273h-5p, hsa-miR-6773-5p, hsa-miR-3941, hsa-miR-450a-1-3p, hsa-miR-574-5p, hsa-miR-6838-5p, hsa-miR-2355-5p, hsa-miR-22-3p, hsa-miR-4289, hsa-miR-4706, hsa-miR-329-3p, hsa-miR-548x-5p, hsa-miR-3154, hsa-miR-615-3p, hsa-miR-5011-5p, hsa-miR-6878-5p, hsa-miR-17-3p,
hsa-miR-9500, hsa-miR-548g-5p, hsa-miR-769-3p, hsa-miR-6757-3p, hsa-miR-7161-5p, hsa-miR-192-5p, hsa-miR-577, hsa-miR-890, hsa-miR-4671-3p, hsa-miR-125b-2-3p, hsa-miR-130b-3p, hsa-miR-3196, hsa-miR-3139, hsa-miR-548am-5p, hsa-miR-497-5p, hsa-miR-301a-3p, hsa-miR-6845-3p, hsa-miR-509-3-5p, hsa-miR-1297, hsa-miR-4468, hsa-miR-328-3p, hsa-miR-3674, hsa-miR-6846-5p, hsa-miR-3685, hsa-miR-5187-3p,
hsa-miR-4302, hsa-miR-7847-3p, hsa-miR-7157-5p, hsa-miR-6890-3p, hsa-miR-32-5p, hsa-miR-10b-5p, hsa-miR-6848-5p, hsa-miR-2681-5p, hsa-miR-6514-5p, hsa-miR-331-3p, hsa-miR-8054, hsa-miR-5583-3p, hsa-miR-7852-3p, hsa-miR-200c-3p, hsa-miR-190a-3p, hsa-miR-4328, hsa-miR-616-3p, hsa-miR-1910-3p, hsa-miR-641, hsa-miR-4680-3p, hsa-miR-29a-5p, hsa-miR-509-5p, hsa-miR-3153, hsa-miR-29b-2-5p, hsa-miR-6867-5p,
hsa-miR-6824-5p, hsa-miR-155-5p, hsa-miR-130a-3p, hsa-miR-548ae-5p, hsa-miR-212-5p, hsa-miR-548at-5p, hsa-let-7b-5p, hsa-miR-6777-5p, hsa-let-7i-5p, hsa-miR-483-3p, hsa-miR-587, hsa-miR-197-3p, hsa-miR-3178, hsa-miR-548au-5p, hsa-miR-6852-5p, hsa-miR-4496, hsa-miR-6790-3p, hsa-miR-548as-5p, hsa-miR-5703, hsa-miR-7977, hsa-miR-6889-5p, hsa-miR-3609, hsa-miR-4691-5p, hsa-miR-363-3p, hsa-miR-4516,
hsa-let-7g-5p, hsa-miR-6130, hsa-miR-6792-5p, hsa-miR-4729, hsa-miR-6072, hsa-miR-6817-3p, hsa-miR-548y, hsa-miR-1908-5p, hsa-miR-4756-5p, hsa-miR-615-5p, hsa-miR-6833-3p, hsa-miR-548w, hsa-miR-492, hsa-miR-107, hsa-miR-548ap-5p, hsa-miR-24-1-5p, hsa-miR-501-5p, hsa-let-7e-5p, hsa-miR-4803, hsa-miR-124-5p, hsa-miR-6861-5p, hsa-miR-548av-5p, hsa-miR-548j-5p, hsa-miR-34a-5p, hsa-miR-185-5p,
hsa-miR-454-3p, hsa-miR-3126-5p, hsa-miR-6805-5p, hsa-miR-3666, hsa-miR-653-3p, hsa-miR-8066, hsa-miR-4434, hsa-miR-5693, hsa-let-7f-5p, hsa-miR-412-3p, hsa-miR-548o-5p, hsa-miR-132-3p, hsa-miR-942-3p, hsa-miR-6516-5p, hsa-miR-670-5p, hsa-miR-6873-5p, hsa-miR-4716-5p, hsa-miR-564, hsa-miR-222-3p, hsa-miR-20a-5p, hsa-miR-4797-5p, hsa-miR-891a-3p, hsa-miR-6848-3p, hsa-miR-4271, hsa-miR-3681-5p,
hsa-miR-548az-3p, hsa-miR-548ad-5p, hsa-miR-1184, hsa-miR-193b-5p, hsa-miR-4677-5p, hsa-miR-4510, hsa-miR-1226-3p, hsa-miR-3973, hsa-miR-3652, hsa-miR-4715-3p, hsa-miR-34b-3p, hsa-miR-4503, hsa-miR-4330, hsa-miR-6840-3p, hsa-miR-4772-3p, hsa-miR-889-3p, hsa-miR-1304-5p, hsa-miR-3928-3p, hsa-miR-1292-3p, hsa-miR-186-5p, hsa-miR-26a-1-3p, hsa-miR-6715b-3p, hsa-miR-5186, hsa-miR-6875-5p, hsa-miR-4295,
hsa-miR-873-5p, hsa-miR-6776-5p, hsa-miR-342-3p, hsa-miR-95-5p, hsa-miR-30e-5p, hsa-miR-548u, hsa-miR-1224-5p, hsa-miR-424-5p, hsa-miR-605-3p, hsa-miR-219a-2-3p, hsa-miR-548l, hsa-miR-5011-3p, hsa-miR-34a-3p, hsa-miR-4749-5p, hsa-miR-6783-5p, hsa-miR-4438, hsa-miR-8485, hsa-miR-588, hsa-miR-23a-3p, hsa-miR-6741-3p, hsa-miR-4325, hsa-miR-219b-3p, hsa-miR-3133, hsa-miR-660-3p, hsa-miR-4463,
hsa-miR-125a-5p, hsa-miR-548d-5p, hsa-miR-3913-5p, hsa-miR-762, hsa-miR-765, hsa-miR-935, hsa-miR-1233-5p, hsa-miR-155-3p, hsa-miR-3689c, hsa-miR-541-5p, hsa-miR-4676-5p, hsa-miR-17-5p, hsa-miR-6086, hsa-miR-6832-5p, hsa-miR-3663-5p, hsa-miR-6770-5p, hsa-miR-1227-3p, hsa-miR-580-5p, hsa-miR-195-5p, hsa-miR-2467-5p, hsa-miR-5587-5p, hsa-miR-548n, hsa-miR-6720-5p, hsa-miR-25-3p, hsa-miR-6779-5p,
hsa-miR-6501-5p, hsa-miR-18a-3p, hsa-miR-193a-5p, hsa-miR-4457, hsa-miR-6750-3p, hsa-miR-4681, hsa-miR-548ai, hsa-miR-6891-3p, hsa-miR-28-5p, hsa-miR-1272, hsa-miR-6809-3p, hsa-miR-5584-5p, hsa-miR-6849-3p, hsa-miR-5692a, hsa-miR-3115, hsa-miR-548s, hsa-miR-4653-3p, hsa-miR-558, hsa-miR-30c-2-3p, hsa-miR-5571-5p, hsa-miR-548ba, hsa-miR-7151-3p, hsa-miR-452-5p, hsa-miR-6079, hsa-miR-466,
hsa-miR-6802-3p, hsa-miR-4428, hsa-miR-6509-3p, hsa-miR-548ag, hsa-miR-296-5p, hsa-miR-4767, hsa-miR-545-3p, hsa-miR-146a-5p, hsa-miR-548an, hsa-miR-3155b, hsa-miR-627-3p, hsa-miR-6888-5p, hsa-miR-374c-5p, hsa-miR-93-3p, hsa-miR-6895-3p, hsa-miR-6875-3p, hsa-miR-429, hsa-miR-7113-5p, hsa-miR-324-3p, hsa-miR-744-3p, hsa-miR-106b-5p, hsa-miR-4306
